Organism: Mus musculus
Source: CellMarker 2.0
Tissue: Nerve
Condition: normal

Marker genes (5):
- Gzmb (granzyme B): experiment (PMID 32449994)
- Ifng (interferon gamma): experiment (PMID 32449994)
- PD1: experiment (PMID 32449994)
- Pdcd1 (programmed cell death 1): experiment (PMID 32449994)
- Prf1 (perforin 1 (pore forming protein)): experiment (PMID 32449994)

Cell type: CD8+ T cell, Nerve
Cell Ontology: CL:0000625
Papers: Microglia influence host defense, disease, and repair following murine coronavirus infection of the central nervous system. Glia 2020 (PMID 32449994)
